SFXN5 (Homo sapiens): relations recorded in curated interaction databases

SFXN5 interacts with ACTB (IntAct/BioGRID) [PMID 28514442, 33961781]; APLNR (IntAct/BioGRID) [PMID 28514442, 33961781]; APOL2 (IntAct/BioGRID) [PMID 32296183]; AQP3 (BioGRID) [PMID 33961781]; AQP6 (IntAct/BioGRID) [PMID 32296183]; ATP1A3 (BioGRID) [PMID 33961781]; BRICD5 (BioGRID) [PMID 33961781]; CD80 (BioGRID) [PMID 33961781]; CREB3L1 (IntAct/BioGRID) [PMID 32296183]; CTSA (IntAct/BioGRID) [PMID 28514442, 33961781]; CXCR4 (BioGRID) [PMID 33961781]; EBP (IntAct/BioGRID) [PMID 32296183]; ERGIC3 (IntAct/BioGRID) [PMID 26186194, 28514442, 32296183, 33961781]; FAS (IntAct/BioGRID) [PMID 26186194, 28514442, 33961781]; GLB1 (IntAct/BioGRID) [PMID 28514442, 33961781]; GLMP (IntAct/BioGRID) [PMID 28514442, 33961781]; GPR12 (BioGRID) [PMID 33961781]; GPR182 (BioGRID) [PMID 33961781]; HCRTR2 (BioGRID) [PMID 33961781]; HNRNPH1 (BioGRID) [PMID 26760575]; HTR2C (IntAct/BioGRID) [PMID 28514442]; INS (BioGRID) [PMID 32457219]; KLRC1 (BioGRID) [PMID 33961781]; LAMP2 (IntAct/BioGRID) [PMID 28514442, 33961781]; LCTL (BioGRID) [PMID 33961781].
SFXN5 interacts with LPAR6 (IntAct/BioGRID) [PMID 26186194, 28514442, 33961781]; MAPT (IntAct) [PMID 35063084]; MAS1 (IntAct/BioGRID) [PMID 28514442, 33961781]; MICB (BioGRID) [PMID 33961781]; PON1 (IntAct/BioGRID) [PMID 28514442, 33961781]; PRKAG1 (BioGRID) [PMID 31900314]; PTH2R (BioGRID) [PMID 33961781]; SLC15A1 (IntAct/BioGRID) [PMID 28514442, 33961781]; SLC18A1 (IntAct/BioGRID) [PMID 26186194, 28514442, 33961781]; SLC22A4 (BioGRID) [PMID 33961781]; SLC22A6 (IntAct/BioGRID) [PMID 28514442, 33961781]; SLC2A12 (IntAct/BioGRID) [PMID 28514442, 33961781]; SLC39A9 (IntAct/BioGRID) [PMID 28514442, 33961781]; SLC5A5 (IntAct/BioGRID) [PMID 28514442, 33961781]; SLC5A6 (BioGRID) [PMID 33961781]; SLC6A15 (IntAct/BioGRID) [PMID 28514442, 33961781]; STOM (IntAct/BioGRID) [PMID 32296183]; TMEM108 (IntAct/BioGRID) [PMID 28514442, 33961781]; TMEM237 (IntAct/BioGRID) [PMID 32296183]; TMEM86B (IntAct/BioGRID) [PMID 32296183]; TMPPE (IntAct/BioGRID) [PMID 32296183]; TNF (IntAct/BioGRID) [PMID 26186194, 28514442, 33961781]; TOMM40 (BioGRID) [PMID 33961781]; TRIM25 (BioGRID) [PMID 29117863]; VSIG1 (IntAct/BioGRID) [PMID 28514442].